Transcription factor: ZNF205 (zinc finger protein 205)
Species: Homo sapiens
Database: ChEA3 tissue library, innate immunity
Content: genes co-expressed with the factor in samples of this tissue

Co-expressed genes (300):
STUB1, CENPB, ENKD1, MBD3, MAP2K2, TFPT, CDC34, CLTB, MZT2B, EVA1B, HRAS, TMEM203, CTD-2192J16.22, CYBA, NENF, ARFGAP1, TMUB1, TPGS1, FAM50A, BCL7C, PTDSS2, AP2S1, NFKBIL1, MRPL41, ZFPM1,
ZNF428, SAT2, BRMS1, BAD, TMEM265, DAPK3, XAB2, RP11-710M11.1, CCDC61, ZNF358, FAAP20, GADD45GIP1, ZFYVE19, AURKAIP1, HOMER3, CPTP, NELFB, MSRB2, WASH6P, BAX, TUSC2, SERPINB6, CLTA, FBXL15, EMC10,
FKBP8, RABL6, SLC66A2, JOSD2, ARL6IP4, EDF1, B3GAT3, GNB2, LMAN2, FO538757.1, CEMP1, C1QA, ATOX1, SNF8, RP11-435I10.4, RFNG, PPP4C, CISD3, RP9P, GFER, DPP7, RBM42, RP13-512J5.1, HDAC11, WASH3P,
POLR2L, PKN1, LGALS1, STARD10, RENBP, IFI27L2, MCRIP1, AP003419.11, CCDC124, DDRGK1, CD2BP2, VPS18, RFXANK, SART1, PRSS36, SIRT6, C11orf68, CLEC11A, CCDC85B, PPP6R2, CLEC3B, NDUFS6, STK11, DNLZ, ABHD17A,
MRPL28, RNASEK-C17orf49, CST3, TRAPPC1, TMEM79, PIGQ, BRI3, NDUFB11, LAMTOR2, SWI5, WASHC1, ZNF579, ZGLP1, NICOL1, CCNQ, CFAP410, MCRIP2, BGLAP, GIPC1, RP11-434D12.1, LAGE3, EGLN2, DHRS4L2, ZNF629, NUDT18,
ETFB, NOXA1, CCM2, FBXW4, ZNF524, ANKDD1A, TMEM219, GS1-393G12.13, HSPB1, DUSP23, NDUFA13, FASTK, MRPL23, ASPSCR1, AC104534.3, KIAA2013, SURF1, SLC5A10, RP11-178C3.1, SELENOO, VKORC1, PTOV1, CTU1, NDUFA11, SNORC,
GUK1, IER5L, NME3, COPS9, DNASE1L2, SCAF1, SERF2, NOSIP, PGP, S100A4, TSR3, GSTO1, RP11-81A22.5, NUDT14, TRMU, CORT, RCN3, GNPTG, H2AJ, SLC2A8, S100A6, RASA4B, CD151, TCAP, ELOB,
C8orf58, CCDC152, RPL3P4, CTC-260F20.3, RP3-336K20__B.2, LEMD2, CFD, BBLN, ANAPC2, PQBP1, PRADC1, LAMTOR4, RP4-583P15.15, CTD-2510F5.6, TMEM259, SSNA1, RAB32, E4F1, VAMP8, CTDNEP1, MAD1L1, PHPT1, SCAND1, PWWP2B, GPR137,
TOP3BP1, FLYWCH2, ZNF768, SDHAF2, ARL2, SHARPIN, RIN1, OGFOD3, VPS4A, AGPAT2, TRPC2, RILP, COX4I1, RNASE1, SLC5A2, COX6B1, NPC2, LYPLA2, CHCHD10, TRIP6, EPN1, BLOC1S1, TSSC4, INO80B-WBP1, ATG4D,
RNPEPL1, FZR1, ZFAND2B, RPUSD1, GAS2L1, FNDC10, CHMP2A, UBXN11, SGTA, IGFLR1, TCF25, CHMP6, MRPL20, DGAT1, AKAP8L, GPATCH3, RABEP2, NSUN5P2, CAPNS1, DGCR6L, HDAC10, COMTD1, TMEM200B, NPFF, VEGFB,
AP5Z1, TMEM250, IGSF22, ABHD12, SLC66A1, INAFM1, SCX, HSD17B14, RNF25, ATP5F1D, HTRA1, SIL1, FKBP2, ADCK5, KLHL22, ANTKMT, CCDC137, PPP1R12C, CST6, MIB2, MVD, PMFBP1, MYL5, C1QTNF12, NKX6-2,
FAM234A, PHKG1, LRRC45, RP11-315D16.2, NANOS3, DRAP1, GPX1, CHMP1A, STARD3, ECI1, CCDC106, PYY2, COMMD4, DOK1, EMILIN3, FXYD5, AMDHD2, ELMO3, B3GALT6, TM2D2, MRPL54, LMF2, PARVB, GABARAP, BUD31
